outer mitochondrial membrane protein complex
Gallus gallus, Gene Ontology annotations

Any protein complex that is part of the outer mitochondrial membrane.

Identifier: GO:0098799
Parent terms: is a membrane protein complex; is a mitochondrial protein-containing complex; part of mitochondrial outer membrane
Child terms with annotated genes: mitochondrial outer membrane translocase complex (10)
Aspect: cellular component
Evidence codes: IEA electronic annotation

Genes annotated directly (1):
- MFN1 (mitofusin 1): part of, IEA

Further genes annotated to more specific terms (10):
MTX3, TRABD, TOMM7, MTX2, TOMM6, TOMM5, TOMM20, SAMM50, MUL1, TOMM22
